GOLGB1 (Homo sapiens): relations recorded in MSigDB transcription factor motif sets

GOLGB1 has its expression controlled by ATF6; FOXA1; FOXO4; GTF2A1; GTF2A2; LEF1; PITX2.